Organism: Homo sapiens
Source: Harmonizome dataset GeneRIF Biological Term Annotations
Set type: biological term
Association: gene-biological term associations from literature-supported statements describing functions of genes
Measurement: association by literature curation

Genes (49):
ADIRF ALCAM BCL2A1 BEST2 BEST4 BMP2 BRAF BRD4 CD19 CD34 ERG FES FOXA1 HBP1 HDAC3 IDH1 IDH2 IL7R IMPACT ITGA1 ITGA2 KMT2A LCN2 LMO3 MITF
MYB NFATC1 NHLH2 NKAIN2 NKX2-1 NOTCH1 NR3C1 PAX5 POLR2A POTEE POU3F2 SPDEF SUV39H2 TBX5 TCF21 TNFSF10 TNFSF13 TNFSF13B TTF1 VAV1 VWF WLS WWTR1 ZBTB7B

Gene list: lineagespecific
